# mmu-miR-32-5p

Organism: Mus musculus
Source: RegNetwork

Targets (884):
1810055G02Rik, 5330439B14Rik, 9130221H12Rik, A630012P03Rik, Aars1, Aatk, Abat, Abcg4, Abhd13, Acbd3, Acsl3, Actl11, Adam10, Adam19, Adam21, Adam23, Adamtsl1, Adamtsl3, Adcy3, Adgra2, Adgrb3, Adk, Adm, Aff4, Agps,
Agr3, Ahcyl1, AI593442, Aida, Akap1, Akap10, Akap11, Akirin1, Akt1, Alpk3, Alx4, Amelx, Angptl2, Ankib1, Ankra2, Ankrd44, Anp32e, Anxa10, Anxa3, Appl1, Aqp2, Arf1, Arhgap29, Arhgef15, Arhgef17,
Arid1b, Arid2, Ark2n, Armc1, Armh3, Arpc2, Arrdc3, Arrdc4, Arx, Astn1, Asxl2, Atg14, Atl1, Atp11c, Atp2a2, Atp2b3, Atp6v0c, Atp8b1, Atrx, Atxn1l, Atxn3, Avl9, Azi2, Azin1, B230219D22Rik,
B3galt2, B630019K06Rik, Bach1, Bahcc1, Baz2a, Baz2b, BC024479, BC031353, BC032203, BC094916, Bcat2, Bcl11a, Bcl11b, Bcl2l11, Bend6, Bgn, Bloc1s4, Bltp1, Bltp3a, Braf, Brms1l, Bsdc1, Bsn, Btbd8, Btg2,
C77370, Cacna1c, Cacna1h, Cacna1i, Cadm1, Cadm2, Cald1, Calm3, Caln1, Cask, Cbln4, Ccnc, Ccne2, Ccng2, Ccnjl, Ccnl2, Cd200r1, Cd209a, Cd2ap, Cd69, Cdc14a, Cdc42, Cdc42bpa, Cdca7l, Cdh10,
Cdh8, Cdk16, Cdkn1c, Cdo1, Cebpa, Celf2, Cend1, Cep350, Cep41, Cfl2, Chd9, Chga, Chka, Chmp2b, Chmp7, Chst1, Chst7, Cic, Cldn11, Clec16a, Clip4, Clk3, Cnep1r1, Cnnm4, Cnot2,
Cnot4, Cntn1, Cntn3, Cntn4, Cog3, Col11a1, Col12a1, Col1a2, Col27a1, Cops2, Cpe, Cpeb1, Cpeb2, Cpeb3, Cplx1, Cpne8, Cpsf6, Cracd, Creb1, Crem, Cryzl1, Csmd1, Csmd3, Cstf1, Ctnnbip1,
Cttnbp2, Cxxc5, D16Ertd472e, Daam1, Dab2ip, Dag1, Dbt, Dcaf6, Dcaf8, Dcbld1, Dclk2, Dcp1a, Dcx, Ddit4, Ddx3x, Ddx3y, Defb2, Defb9, Dennd4b, Desi1, Dgkg, Dhx9, Dkk2, Dkk3, Dmrt2,
Dmrtc1a, Dmrtc1c1, Dmxl1, Dnajb9, Dnajc30, Dnajc4, Dnmt3a, Dock3, Dock4, Dock5, Dock9, Dpp10, Dpy30, Dsc2, Dscaml1, Dsg1b, Dtx2, Dus2, Dusp10, Dusp14, Dusp6, Dynlt3, E2f3, Ebag9, Edem1,
Edem3, Efna4, Egr2, Eif1, Eif4g2, Eif5, Eif5b, Elk4, Ell2, Eloa, Elovl4, Enpp6, Eomes, Ep300, Epb41, Epc2, Epha8, Eps8, Epsti1, Erbin, Erc2, Ergic2, Esrrg, Evi5, Evx1,
Ewsr1, Exoc5, Ezh2, Fam110b, Fam135a, Fam20c, Fam76b, Far1, Farp1, Fasl, Fbn1, Fbn2, Fbxl4, Fbxo28, Fbxo33, Fbxw2, Fbxw7, Fcho2, Fhip1b, Fhip2a, Fhl2, Fhl3, Fkbp1a, Fli1, Fmn2,
Fmr1, Fnbp4, Fndc3b, Fnip1, Fnip2, Fosl2, Foxg1, Foxn2, Foxp1, Foxp2, Frs2, Fry, Fryl, Fst, Fstl1, Fubp1, Fundc1, Fzd10, G3bp2, Gabra3, Galnt14, Gap43, Gata2, Gata6, Gca,
Gdf11, Gfpt2, Gid4, Git2, Gla, Glce, Glyr1, Gm13629, Gm16497, Gnaq, Gnpat, Gnpda2, Golga1, Golga4, Golga7, Gpatch8, Gpbp1l1, Gpc6, Gpm6a, Gpr137c, Gpr158, Gpr173, Gpr180, Gpr21, Gpr85,
Gramd1b, Gramd2b, Greb1l, Grhl1, Grhl2, Gria1, Gria3, Gria4, Grk5, Grm2, Grm7, Grp, Gtf2a1, Gxylt1, H2aj, H3f3b, Hand1, Hand2, Has2, Has3, Hck, Hcn2, Hecw1, Herc2, Herpud2,
Hhip, Hif1a, Hivep1, Hmbox1, Hmga2, Hmgb3, Hmx3, Hnf1b, Hnrnpa1, Hnrnpu, Hoxa3, Hoxb8, Hoxc4, Hoxd10, Hps6, Hycc2, Ibsp, Ibtk, Igbp1, Ikzf1, Ikzf2, Il17rd, Ing2, Insig1, Insl5,
Insyn2b, Iqgap2, Irf2bpl, Isca1, Itga5, Itga6, Itga8, Itgae, Itgav, Itgb3, Itm2b, Itpr1, Itprid2, Jade1, Jade2, Jarid2, Jmy, Josd1, Jun, Kalrn, Kat2b, Kcna1, Kcnc4, Kcnd2, Kcnk10,
Kcnk3, Kcnmb2, Kdm5c, Kif3b, Kif5b, Klf2, Klf4, Klf6, Klhdc10, Klhl14, Klhl18, Klhl29, Kmt2e, Kmt5b, Krt1, Lamp2, Lats2, Lce3f, Ldlrad4, Lgalsl, Lhfpl2, Lhfpl3, Limch1, Lin28a, Lin28b,
Lin54, Lmbr1l, Lmo2, Lmod2, Lonrf3, Lpin1, Lrch1, Lrrc4, Lrrc8d, Lrrtm3, Lrrtm4, Lurap1l, Luzp1, Macf1, Macir, Madd, Mafk, Maml2, Man2a1, Map1b, Map2k4, Map3k1, Map3k20, Map4k5, Marchf1,
Marchf8, Marcks, Mark1, Mast4, Mboat2, Mcl1, Med13, Med19, Med29, Mei4, Mff, Mfhas1, Mgll, Mier3, Mill1, Mir99ahg, Mitf, Mmd, Mmp16, Morc3, Mpp1, Mrpl33, Mtdh, Mtf1, Mtf2,
Mtif3, Mtmr2, Mtmr7, Muc20, Mup20, Mup3, Mup4, Mycbp2, Myh9, Mylip, Myo10, Myo18a, Myo1b, Myo5a, Myt1l, Naa15, Naa50, Nacc2, Nck2, Nckap5, Ncoa3, Ndp, Ndufa5, Necap1, Nectin1,
Nefh, Nefm, Negr1, Neto1, Neurl1b, Neurod1, Nfat5, Nfatc2ip, Nfia, Nfib, Nfkbid, Nfkbiz, Nfyc, Nherf2, Nhlh2, Nkx2-3, Nlk, Noazfp, Nol4, Nol4l, Nol7, Nomo1, Nova1, Nox4, Npas3,
Npc1, Npnt, Nptn, Nrf1, Nsd3, Nsf, Nsg1, Nsmaf, Nsmf, Nudcd3, Nufip2, Nutf2, Nxnl2, Oaz3, Odf4, Opcml, Osbpl5, Osbpl8, Osbpl9, Oser1, Otud4, P2ry13, P3h3, Pafah1b1, Pank3,
Papola, Pax3, Pax9, Pcdh10, Pcdh8, Pcdh9, Pcgf3, Pcmtd1, Pcolce2, Pcsk5, Pde10a, Pdgfd, Pdhx, Pds5b, Pdzd2, Pdzd8, Peak1, Pepd, Per2, Pfkfb4, Pgam1, Phf3, Phldb2, Phlpp2, Phtf2,
Pias1, Pik3ca, Pik3cb, Pik3r3, Pikfyve, Pip4k2c, Pip5k1c, Pitpna, Pitpnc1, Pitpnm2, Pkdcc, Plcl2, Plcxd3, Plekha1, Plekha6, Plekhm1, Pmepa1, Pnisr, Pof1b, Polk, Pou4f2, Pp2d1, Ppcs, Ppil1, Ppip5k2,
Ppm1h, Ppp1r12c, Ppp1r37, Ppp1r8, Ppp1r9a, Prdm13, Prdm16, Prkab2, Prkar1a, Prkar1b, Prkar2b, Prl, Prpf38b, Prrc2b, Ptar1, Pten, Ptger3, Ptger4, Ptk2, Ptpn14, Ptprd, Ptpre, Ptprg, Ptprj, Ptprk,
Ptpro, Pus7, Pwwp2a, Qki, Qser1, Rab14, Rab23, Rab3c, Rab8b, Rab9b, Rabgap1l, Rad21, Ralgps2, Ranbp2, Ranbp9, Rap1b, Rap2c, Rassf2, Rassf3, Rbbp6, Rbfox2, Rbl2, Rbm27, Rbm47, Rbpj,
Rbpms2, Rev3l, Rfx1, Rfx7, Rgs17, Rgs3, Rgs7bp, Rgs8, Rhpn2, Ric1, Ric8b, Rnf103, Rnf11, Rnf180, Rnf38, Rnf4, Rnf44, Ro60, Robo1, Robo2, Rpl15, Rpp14, Rprd2, Rps6ka4, Rrbp1,
Rsbn1, Rtca, Runx1t1, Ryr3, S100a10, S1pr1, Sar1b, Satb2, Sbk1, Sbno1, Scai, Scn3a, Scn8a, Sdc2, Sdc3, Sec24a, Sec24c, Sema3a, Serpinf1, Sertad2, Sertad3, Sesn3, Setd5, Sf1, Sfmbt2,
Sfxn1, Sgk1, Sgk3, Sgpp1, Sik1, Sim2, Ski, Skor1, Slamf6, Slc12a2, Slc12a5, Slc15a1, Slc16a9, Slc17a6, Slc1a1, Slc24a3, Slc25a32, Slc25a36, Slc25a51, Slc28a3, Slc30a4, Slc30a7, Slc32a1, Slc35f1, Slc38a2,
Slc41a1, Slc45a3, Slc51a, Slc6a1, Slc9a1, Slco6c1, Slf2, Slitrk5, Slx4, Smad6, Smad7, Smg1, Smurf1, Snap91, Snapc1, Snn, Snrk, Snx2, Snx25, Snx30, Sobp, Socs5, Sort1, Sox11, Sp1,
Sphk2, Spin2c, Spryd4, Sptbn4, Srpk2, Srpra, Srsf4, Ssbp3, St6galnac5, Stag2, Stard13, Stk16, Stk39, Strbp, Styx, Sun1, Sybu, Syn2, Syndig1, Syne1, Synj1, Tacc2, Tada2a, Taf15, Taf5,
Tafa1, Tagap, Tagap1, Tardbp, Tatdn1, Tbc1d12, Tbc1d19, Tbl1xr1, Tbx3, Tcf21, Tcf4, Tcta, Tead1, Tecpr2, Tef, Tent4a, Tent4b, Tet2, Tfdp2, Tfpi2, Tgif1, Tia1, Tmcc1, Tmem184b, Tmem229a,
Tmem87a, Tnrc6b, Tob1, Tob2, Top1, Tor1aip2, Tpcn1, Traf3, Trak2, Treml1, Trhde, Trhr, Trio, Trip12, Trp63, Tsc1, Tshb, Tssk2, Tssk6, Ttc14, Ttc39b, Ttc9, Ttpal, Tub, Tubgcp6,
Tulp4, Twist1, Ubash3b, Ube2d3, Ube2g1, Ube2w, Ube2z, Ugp2, Ulk1, Upf2, Uqcrfs1, Usp28, Usp37, Vamp2, Vdac2, Vezf1, Vim, Vps54, Vsnl1, Wasl, Wdfy3, Wnk3, Wrnip1, Wwp2, Xiap,
Xrn1, Xylt2, Yeats2, Yipf4, Ypel2, Ywhaq, Zbtb10, Zbtb18, Zbtb34, Zbtb37, Zbtb40, Zc3h6, Zcchc2, Zdhhc21, Zdhhc5, Zeb2, Zfc3h1, Zfhx3, Zfhx4, Zfp148, Zfp182, Zfp280d, Zfp287, Zfp512b, Zfp521,
Zfp532, Zfp652, Zfp654, Zfp711, Zfp804a, Zfp827, Zfp91, Zfpm2, Zfyve21
